# Myotonic Muscular Dystrophy

Organism: Homo sapiens
Source: miEAA, HMDD precursor

microRNAs (26):
hsa-mir-1-1, hsa-mir-1-2, hsa-mir-103a-1, hsa-mir-103a-2, hsa-mir-107, hsa-mir-125b-1, hsa-mir-125b-2, hsa-mir-133b, hsa-mir-146b, hsa-mir-193a, hsa-mir-193b, hsa-mir-206, hsa-mir-208a, hsa-mir-221, hsa-mir-23b, hsa-mir-29b-1, hsa-mir-29b-2, hsa-mir-29c, hsa-mir-335, hsa-mir-33a, hsa-mir-33b, hsa-mir-34a, hsa-mir-34b, hsa-mir-34c, hsa-mir-378a,
hsa-mir-381
